Organism: Homo sapiens
Source: ChEA3, Enrichr query co-occurrence library
Content: the 300 genes that most often appear with the factor in gene lists submitted for enrichment analysis

Co-occurring genes (299):
ZNF528 DLEC1 ZNF208 ZNF626 EGR1 LHFPL3 ZNF677 ZNF492 ZNF253 AURKB ZNF486 ARHGAP42 NCOA3 PXDN FZD9 PCDHB16 ZNF502 CXCL10 FGFR1 PCDHGA5 ZNF667 ZNF229 ZNF415 CPA4 POLR1B
ZNF135 CADPS2 ZIK1 CNTN4 ZNF793 ZNF682 GABRB3 RYR2 ZNF737 DSEL ZNF714 LRIG1 BHLHE40 GRIK5 ZNF813 NBEA ZNF880 ZNF347 ZNF560 CHD6 ZNF708 GNAL ZNF93 VSIG2 HOOK2
ZNF850 SLC16A9 ZNF681 MLF2 ZSCAN18 ABCB1 TMEM132D LGALS12 ZNF577 ZNF454 THBS1 ZNF154 CCND2 NRG1 ESRRG POLR1G FAM169A SEMA6A ZNF28 RIPOR2 SCML2 FGF12 TXNIP NALF1 IGF2BP1
SHISA9 ZNF257 PTP4A3 AUTS2 PCDH7 XYLT1 POPDC1 NRXN3 POLR2D ZNF665 ZNF273 CNTNAP2 PDE4D PAEP ZNF829 ZNF610 GALNTL6 HDAC9 ZNF701 ZNF542P ZNF117 ZNF43 PDPK1 COLEC12 RNF125
IFI44L HHAT PTPRD GDF15 HOOK1 FOS ADAMTS5 ZNF471 LIN28A NLRP2 BHMT2 LAMA1 JAKMIP2 ZNF300 ZNF256 LPAR1 PDE4B PROM1 ZNF90 SALL1 ID4 VCAN ZNF83 ERBB4 KCNH8
VLDLR COLEC11 CDH4 KLF4 SHANK2 SLC6A15 GRAMD1C DCHS2 ZNF835 PTPRN2 CCN2 CACNA1A NAP1L3 IER3 CDH19 SLC7A11 SEMA3A TGFBR3 IGF1R PGF ZNF608 ZNF470 CYP21A2 TIMP4 DNAH9
NRCAM ZNF566 AOX1 FAT4 NECAB1 TMTC1 ARRDC4 SORBS2 SGK1 ZFP3 RIMS2 NCAM2 ZNF107 COL5A1 PDE3A CACNG8 SLC6A2 RAP1GAP2 SOX11 ROBO2 ZNF429 ZNF85 CSMD1 GPM6A AKAP12
FBN2 TCF7L2 PMAIP1 METAP2 ZNF808 CDKN1A SERPINB8 L1TD1 CPAMD8 EDNRB MYC NRXN1 SATB1 ZNF91 ZNF418 NEGR1 LRAT CHEK2 SORL1 ZNF695 ZNF320 FN1 PAX6 DCLK1 FAT1
CDH8 CADM2 FGD4 ZNF506 FAM111B ZNF649 CENPF PLXDC2 NLGN1 CALN1 ANTXR2 DDX11 INPP5F OSER1 EDN1 BMP4 ZNF567 ZNF676 ZNF595 EPHA4 GRB14 PEG3 MEIS1 CDC6 FLRT2
ITGA2 DCC NEBL OLFM1 DPP6 PODXL SGCG SOX9 SHISA2 FEM1C TRIM36 CEMIP2 ABLIM1 ZNF844 ASPM KIT FLT1 HERC5 HOOK3 IGFBP3 NEURL1 PRUNE2 TFAP2A TPTEP1 ZNF573
NRXN2 PSD3 ICAM1 TET1 TENM2 BIRC5 LMO7 DLGAP5 SMIM29 PCDHGA11 SALL3 GFRA1 ZNF678 ZNF141 ZNF92 MAP1B CELF2 SORCS2 BEND4 SLC2A3 BCAT1 ST6GAL2 ZNF662 FANCA NR5A2
NFIA TINAGL1 ALPL PLEKHG1 NEFH DTNA DOK6 PCDHB15 INA ZNF480 ZNF572 ZNF876P SEMA5A SCN2A NR4A2 ELAVL2 SFRP1 CDH23 EBF1 CDK5R1 TSPYL5 PIEZO2 PCDHB5 SORCS1

Transcription factor: ZNF578 (zinc finger protein 578)
